Organism: Homo sapiens
Source: miEAA, MNDR precursor

microRNAs (1):
hsa-mir-223

microRNA set: Splenic marginal zone lymphoma
